ACTN3 (Homo sapiens): relations recorded in curated interaction databases

ACTN3 interacts with ABI3 (BioGRID) [PMID 25416956]; ACTN1 (IntAct/BioGRID) [PMID 25416956, 32296183]; ACTN2 (BioGRID/HPRD) [PMID 9675099, 10656685]; ACTN4 (IntAct/BioGRID/HPRD) [PMID 10656685, 25416956, 32296183]; ADORA2A (HPRD) [PMID 12837758]; AGO2 (BioGRID) [PMID 29955039]; AKAP17A (IntAct/BioGRID) [PMID 28514442, 33961781]; ANLN (BioGRID) [PMID 31586073]; ASB9 (IntAct/BioGRID) [PMID 32296183]; ATP23 (IntAct/BioGRID) [PMID 32296183]; BCHE (IntAct/BioGRID) [PMID 28514442, 33961781]; BRCA1 (BioGRID) [PMID 25184681]; C1orf94 (BioGRID) [PMID 25416956]; C2CD6 (IntAct/BioGRID) [PMID 32296183]; C5orf24 (BioGRID) [PMID 33961781]; CADPS (BioGRID) [PMID 32296183]; CDC73 (BioGRID) [PMID 18687124]; CFTR (IntAct/BioGRID) [PMID 26618866]; CHMP4B (BioGRID) [PMID 31586073]; CHMP4C (BioGRID) [PMID 31586073]; CHTOP (BioGRID) [PMID 33961781]; CIMAP1B (IntAct/BioGRID) [PMID 32296183]; CIMIP1 (IntAct/BioGRID) [PMID 32296183]; CIT (BioGRID) [PMID 31586073]; CTAG1A (IntAct/BioGRID) [PMID 32296183].
ACTN3 interacts with CTAG1B (IntAct/BioGRID) [PMID 32296183]; CTDSP1 (IntAct/BioGRID) [PMID 32296183]; CXCL5 (IntAct/BioGRID) [PMID 32296183]; DDAH2 (IntAct/BioGRID) [PMID 32296183]; DUX1 (IntAct/BioGRID) [PMID 26816005]; DUX4L9 (IntAct/BioGRID) [PMID 26816005]; DUX5 (BioGRID) [PMID 26816005]; ECM1 (IntAct/BioGRID) [PMID 32296183]; ECT2 (BioGRID) [PMID 31586073]; EIF3C (BioGRID) [PMID 33961781]; ENTPD6 (BioGRID) [PMID 33961781]; ESR2 (IntAct) [PMID 21182203]; FAM90A1 (IntAct/BioGRID) [PMID 32296183]; FBP1 (IntAct) [PMID 12507293]; GLIS2 (IntAct/BioGRID) [PMID 32296183]; GPBP1 (BioGRID) [PMID 33961781]; GRAMD2A (BioGRID) [PMID 33961781]; HGS (IntAct/BioGRID) [PMID 32296183]; HOXD12 (IntAct/BioGRID) [PMID 32296183]; HSF2BP (IntAct/BioGRID) [PMID 32296183]; IVD (IntAct/BioGRID) [PMID 32296183]; KCTD6 (BioGRID) [PMID 25416956]; KIF14 (BioGRID) [PMID 31586073]; KIF20A (BioGRID) [PMID 31586073]; KRT39 (BioGRID) [PMID 33961781].
ACTN3 interacts with KRT6C (IntAct/BioGRID) [PMID 32296183]; LACTB2 (BioGRID) [PMID 33961781]; LATS1 (BioGRID) [PMID 33961781]; LHX3 (IntAct/BioGRID) [PMID 32296183]; LINC01554 (BioGRID) [PMID 30809309]; LNX1 (IntAct/BioGRID) [PMID 32296183]; LRRCC1 (IntAct/BioGRID) [PMID 28514442, 33961781]; LZTR1 (BioGRID) [PMID 33961781]; MAGEA6 (IntAct/BioGRID) [PMID 32296183]; MECOM (BioGRID) [PMID 33961781]; MICALL1 (BioGRID) [PMID 33961781]; MICALL2 (IntAct/BioGRID) [PMID 32296183]; MTMR9 (BioGRID) [PMID 33961781]; MYH15 (BioGRID) [PMID 26344197]; MYH7 (BioGRID) [PMID 26344197]; MYOT (IntAct/BioGRID) [PMID 32296183]; MYOZ1 (IntAct/BioGRID) [PMID 32296183]; MYPN (BioGRID) [PMID 11309420]; NDUFAB1 (IntAct/BioGRID) [PMID 32296183]; NEBL (BioGRID) [PMID 25416956]; NKAPD1 (IntAct/BioGRID) [PMID 32296183]; NRAP (HPRD) [PMID 12692149]; P3H3 (HPRD) [PMID 11309420]; PCCB (IntAct/BioGRID) [PMID 32296183]; PCNA (IntAct) [PMID 26030842].
ACTN3 interacts with PDLIM1 (IntAct/BioGRID) [PMID 26186194, 28514442, 33961781]; PKP2 (IntAct/BioGRID) [PMID 32296183]; PLEKHG2 (IntAct/BioGRID) [PMID 25416956, 29892012]; POU6F2 (IntAct/BioGRID) [PMID 32296183]; PPP1R18 (IntAct/BioGRID) [PMID 32296183]; PRC1 (BioGRID) [PMID 31586073]; PTK6 (IntAct/BioGRID) [PMID 32296183]; RAF1 (BioGRID) [PMID 36244648]; REL (BioGRID) [PMID 25416956]; RLN2 (BioGRID) [PMID 33961781]; RNF111 (BioGRID) [PMID 25416956]; RSPH6A (BioGRID) [PMID 33961781]; RTP5 (IntAct/BioGRID) [PMID 32296183]; SCRIB (IntAct) [PMID 24550280]; SNAI1 (IntAct/BioGRID) [PMID 32296183]; SOHLH1 (IntAct/BioGRID) [PMID 32296183]; SUMO1P1 (BioGRID) [PMID 25416956]; SYNPO2L (IntAct/BioGRID) [PMID 32296183]; TMEM183A (BioGRID) [PMID 33961781]; TRAF1 (IntAct/BioGRID) [PMID 25416956, 32296183]; TRAF2 (BioGRID) [PMID 25416956]; TRIM29 (IntAct/BioGRID) [PMID 32296183]; TSPAN33 (BioGRID) [PMID 33961781]; TTN (IntAct/BioGRID) [PMID 23414517]; USP2 (IntAct/BioGRID) [PMID 32296183].
ACTN3 interacts with YWHAZ (IntAct) [PMID 20618440]; ZNF219 (IntAct/BioGRID) [PMID 28514442, 33961781]; ZNF343 (IntAct/BioGRID) [PMID 32296183]; ZNF426 (IntAct/BioGRID) [PMID 32296183]; ZSCAN5A (BioGRID) [PMID 33961781].